Chromosome 16
Homo sapiens, miEAA, miRBase Chromosomes precursor

microRNAs (82):
- hsa-mir-3935
- hsa-mir-4719
- hsa-mir-762
- hsa-mir-6511a-2
- hsa-mir-6862-1
- hsa-mir-484
- hsa-mir-6511a-3
- hsa-mir-6511a-1
- hsa-mir-1910
- hsa-mir-6775
- hsa-mir-140
- hsa-mir-662
- hsa-mir-4519
- hsa-mir-4516
- hsa-mir-6862-2
- hsa-mir-6770-3
- hsa-mir-6504
- hsa-mir-3677
- hsa-mir-4517
- hsa-mir-5093
- hsa-mir-11401
- hsa-mir-6863
- hsa-mir-4717
- hsa-mir-6770-1
- hsa-mir-3179-3
- hsa-mir-6769a
- hsa-mir-6770-2
- hsa-mir-9901
- hsa-mir-6774
- hsa-mir-6767
- hsa-mir-3179-2
- hsa-mir-8058
- hsa-mir-4721
- hsa-mir-3178
- hsa-mir-4518
- hsa-mir-3670-2
- hsa-mir-5587
- hsa-mir-6511a-4
- hsa-mir-3670-3
- hsa-mir-138-2
- hsa-mir-6511b-2
- hsa-mir-12128
- hsa-mir-6768
- hsa-mir-3182
- hsa-mir-8065
- hsa-mir-1538
- hsa-mir-1972-2
- hsa-mir-548w
- hsa-mir-6511b-1
- hsa-mir-6859-4
- hsa-mir-3180-2
- hsa-mir-3670-1
- hsa-mir-328
- hsa-mir-3180-5
- hsa-mir-4718
- hsa-mir-3181
- hsa-mir-6771
- hsa-mir-3179-1
- hsa-mir-548h-2
- hsa-mir-1972-1
- hsa-mir-3670-4
- hsa-mir-4720
- hsa-mir-3179-4
- hsa-mir-6773
- hsa-mir-3176
- hsa-mir-7854
- hsa-mir-3180-1
- hsa-mir-3680-1
- hsa-mir-3180-4
- hsa-mir-3180-3
- hsa-mir-6772
- hsa-mir-6506
- hsa-mir-5189
- hsa-mir-6126
- hsa-mir-193b
- hsa-mir-3680-2
- hsa-mir-1225
- hsa-mir-1273h
- hsa-mir-4722
- hsa-mir-940
- hsa-mir-3177
- hsa-mir-365a
